Cell type: Leukocyte, Kidney
Species: Homo sapiens
Database: CellMarker 2.0
Cell Ontology: CL:0000738
Papers: Comprehensive aptamer-based screening identifies a spectrum of urinary biomarkers of lupus nephritis across ethnicities. Nature communications 2020 (PMID 32366845)
Tissue: Kidney
Condition: normal

Marker genes (6):
- BFL-1: experiment (PMID 32366845)
- calpastatin: experiment (PMID 32366845)
- CFP (complement factor properdin): experiment (PMID 32366845)
- ALCAM (activated leukocyte cell adhesion molecule): experiment (PMID 32366845)
- FCGR2B (Fc gamma receptor IIb): experiment (PMID 32366845)
- peroxiredoxin-6: experiment (PMID 32366845)
